tRNA pseudouridine(38-40) synthase activity
Schizosaccharomyces pombe, Gene Ontology annotations

Catalysis of the reaction: uridine(38/39/40) in tRNA = pseudouridine(38/39/40) in tRNA. Modifies uridine(38), uridine(39) and/or uridine(40) in tRNA.

Identifier: GO:0160147
Synonyms: PSUI activity; tRNA pseudouridylate synthase
Parent terms: is a tRNA pseudouridine synthase activity
Aspect: molecular function
Evidence codes: EXP inferred from experiment

Genes annotated directly (1):
- deg1 (tRNA-pseudouridine synthase): enables, EXP PMID:40829803
